microRNA: mmu-miR-7072-5p
Species: Mus musculus
Database: DIANA-TarBase v9

Targets supported by HITS-CLIP (27):
- Arid2 (AT-rich interaction domain 2)
- Auh (AU RNA binding protein/enoyl-coenzyme A hydratase)
- Csnk1g2 (casein kinase 1, gamma 2)
- Cul2 (cullin 2)
- Ehbp1l1 (EH domain binding protein 1-like 1)
- Fbxw2 (F-box and WD-40 domain protein 2)
- Foxk1 (forkhead box K1)
- Golph3 (golgi phosphoprotein 3)
- Hnrnpa0 (heterogeneous nuclear ribonucleoprotein A0)
- Igtp (interferon gamma induced GTPase)
- Limch1 (LIM and calponin homology domains 1)
- Man1b1 (mannosidase, alpha, class 1B, member 1)
- Mbnl3 (muscleblind like splicing factor 3)
- Nfkbia (nuclear factor of kappa light polypeptide gene enhancer in B cells inhibitor, alpha)
- Osm (oncostatin M)
- Pard6b (par-6 family cell polarity regulator beta)
- Pik3r5 (phosphoinositide-3-kinase regulatory subunit 5)
- Rlim (ring finger protein, LIM domain interacting)
- Rpa2 (replication protein A2)
- Slc38a2 (solute carrier family 38, member 2)
- Socs1 (suppressor of cytokine signaling 1)
- Srsf7 (serine and arginine-rich splicing factor 7)
- Stat2 (signal transducer and activator of transcription 2)
- Tardbp (TAR DNA binding protein)
- Tnrc6c (trinucleotide repeat containing 6c)
- Wnk1 (WNK lysine deficient protein kinase 1)
- Yeats2 (YEATS domain containing 2)
